Organism: Gallus gallus
Source: Gene Ontology annotations
Aspect: biological process
Evidence codes: IEA electronic annotation; ISS sequence or structural similarity

Genes annotated directly (1):
- FGF2 (fibroblast growth factor 2): involved in, ISS

Genes annotated directly: involved in, IEA (17):
GATA2 ATP5B KDR P2RX4 HSPB1 ANGPT4 AKT3 FGFR1 THBS1 ADAM17 HIF1A PRKCA SIRT1 PRKD1 NOS3 PLCG1 ETS1

Further genes annotated to more specific terms (13):
A0A8V0XX09, ABL1, ANXA1, FGFBP1, GREM1, HDAC7, HDAC9, HMOX1, JCAD, PIK3C2A, PLK2, RHOJ, SRPX2

GO term: positive regulation of blood vessel endothelial cell migration
Any process that activates or increases the frequency, rate or extent of the migration of the endothelial cells of blood vessels.
Identifier: GO:0043536
Synonyms: up regulation of blood vessel endothelial cell migration; up-regulation of blood vessel endothelial cell migration; upregulation of blood vessel endothelial cell migration
Parent terms: is a positive regulation of endothelial cell migration; is a regulation of blood vessel endothelial cell migration
Regulates: positively regulates blood vessel endothelial cell migration
Child terms with annotated genes: positive regulation of cell migration involved in sprouting angiogenesis (17)
